uterine endometrium
Homo sapiens, TISSUES (Jensen lab), knowledge channel; confidence from 1 to 5

The mucous membrane lining the uterus.

Identifier: BTO:0001422
Parent terms: is a mucosa; part of uterus
Aspect: BrendaTissueOBO

Genes annotated directly: confidence 4, UniProtKB-RC (118):
SLC35E2B, MICAL2, OGT, ZNF280D, SEPSECS, NUP188, NIPBL, MTREX, LRRC57, ADD3, EGR2, A8MZD0_HUMAN, RIC8A, MSTO1, TEAD4, GYS1, NR3C1, SACS, FAM111A, ZFYVE16, FZD6, ESR2, TCF12, FN1, ILK,
PPP1CB, GIMAP6, LMBRD2, RPN1, RNF111, RANBP6, ITGB1, RNF216, LPAR6, SEC31A, APTX, ELAPOR1, ZRANB3, ARHGAP30, ATP2C2, LRRTM3, TRAPPC11, SFRP4, DEPP1, ELP3, FAM169A, USP31, CCDC80, LRRC41, HEATR6,
ENO1, NIPAL3, AP4E1, ZNF667, ZBTB20, ABL2, EXD2, CALML4, EGLN2, BCAT1, CUL1, ETS1, SYTL4, ATG5, COLEC11, PLCXD3, ZNF43, MIGA1, TMTC3, CREBRF, ENPP3, ZNF615, CSF1, TMEM196, DGLUCY,
IPCEF1, XAF1, OSBPL8, OLFML2B, AP1AR, CRYM, LPCAT3, RASGRP3, ROBO1, ZNF30, TMED4, TMEM170A, ZNF292, ATL1, ZKSCAN2, C18orf54, MMS22L, ZNF57, DYNC1I2, PALB2, RUSC1, URGCP, RNF213, OCIAD2, IDH1,
DDX21, SMIM15, NAA25, GSTCD, NCAPG2, LIN54, RAB5B, ZC3HAV1, WLS, STRA6, HERC6, TRAF2, TMEM184B, RTL10, APRT, NCR3LG1, RGS7BP, CHD8
